# 1-phosphatidyl-1D-myo-inositol 4,5-bisphosphate biosynthetic process

Organism: Rattus norvegicus
Source: Gene Ontology annotations
Aspect: biological process
Evidence codes: IEA electronic annotation; ISO sequence orthology; ISS sequence or structural similarity

The chemical reactions and pathways resulting in the formation of 1-phosphatidyl-1D-myo-inositol 4,5-bisphosphate.

Genes annotated directly (5):
- Pip4k2c (phosphatidylinositol-5-phosphate 4-kinase type 2 gamma): involved in, ISS; ISO
- Pip4k2b (phosphatidylinositol-5-phosphate 4-kinase type 2 beta): involved in, ISS; ISO
- Pitpnm2 (phosphatidylinositol transfer protein, membrane-associated 2): involved in, IEA; ISO
- Pitpnc1 (phosphatidylinositol transfer protein, cytoplasmic 1): involved in, IEA; ISO
- Pip4k2a (phosphatidylinositol-5-phosphate 4-kinase type 2 alpha): involved in, ISS; IEA; ISO

Identifier: GO:1902635
Synonyms: 1-phosphatidyl-1D-myo-inositol 4,5-bisphosphate anabolism; 1-phosphatidyl-1D-myo-inositol 4,5-bisphosphate biosynthesis; 1-phosphatidyl-1D-myo-inositol 4,5-bisphosphate formation; 1-phosphatidyl-1D-myo-inositol 4,5-bisphosphate synthesis; phosphatidylinositol-4,5-bisphosphate biosynthesis; PtdIns(4,5)P(2) biosynthesis
Parent terms: is a phosphatidylinositol phosphate biosynthetic process; is a 1-phosphatidyl-1D-myo-inositol 4,5-bisphosphate metabolic process
